Disease: autosomal recessive distal hereditary motor neuronopathy 8
Species: Saccharomyces cerevisiae S288C
Database: Alliance of Genome Resources disease annotations
Description: An autosomal recessive distal hereditary motor neuronopathy characterized by onset of distal muscle weakness mainly affecting the lower limbs and resulting in difficulty walking and that has material basis in homozygous or compound heterozygous mutation in the SORD gene on chromosome 15q21.
Identifier: DOID:0081427
Synonyms: distal hereditary motor neuropathy, autosomal recessive 8; HMNR8; sorbitol dehydrogenase deficiency; sorbitol dehydrogenase deficiency with peripheral neuropathy; SORDD
Parent terms: is a autosomal recessive distal hereditary motor neuronopathy; is a Inherited Peripheral Neuropathy
Evidence codes: IEA electronic annotation

Associated genes (3):
- XYL2 (D-xylulose reductase XYL2): implicated via orthology, IEA based on SORD (Hsa), Sord1 (Dme), Sord2 (Dme)
- SOR1 (L-iditol 2-dehydrogenase SOR1): implicated via orthology, IEA based on SORD (Hsa), Sord1 (Dme), Sord2 (Dme)
- SOR2 (L-iditol 2-dehydrogenase SOR2): implicated via orthology, IEA based on SORD (Hsa), Sord1 (Dme), Sord2 (Dme)
